# positive regulation of response to tumor cell

Organism: Homo sapiens
Source: Harmonizome dataset GO Biological Process Annotations
Set type: biological process
Association: gene-biological process associations from curated gene annotations
Measurement: association by literature curation

Any process that activates or increases the frequency, rate, or extent of a response to tumor cell. (Gene Ontology, GO_0002836)

Genes (8):
CD226, CRTAM, HRG, HSPD1, IL12A, IL12B, NECTIN2, PVR

Link: http://amigo.geneontology.org/amigo/term/GO:0002836
